GO term: dUMP biosynthetic process
Species: Canis lupus familiaris
Database: Gene Ontology annotations
Description: The chemical reactions and pathways resulting in the formation of dUMP, deoxyuridine monophosphate (2'-deoxyuridine 5'-phosphate).
Identifier: GO:0006226
Synonyms: dUMP anabolism; dUMP biosynthesis; dUMP formation; dUMP synthesis
Parent terms: is a pyrimidine deoxyribonucleoside monophosphate biosynthetic process; is a pyrimidine deoxyribonucleotide biosynthetic process; is a dUMP metabolic process
Aspect: biological process
Evidence codes: IBA biological aspect of ancestor; IEA electronic annotation

Genes annotated directly (1):
- DUT (deoxyuridine triphosphatase): involved in, IEA; IBA
